Gene set: Flaky Skin MP:0001195
Species: Mus musculus
Database: Enrichr library MGI Mammalian Phenotype Level 4 2024
Set type: genes associated with a phenotype
Resource: http://www.informatics.jax.org/

Genes (18):
- Fras1 (Fraser extracellular matrix complex subunit 1)
- Krt10 (keratin 10)
- Card14 (caspase recruitment domain family, member 14)
- Spink5 (serine peptidase inhibitor, Kazal type 5)
- Cebpa (CCAAT/enhancer binding protein alpha)
- Dsc1 (desmocollin 1)
- Cyp7a1 (cytochrome P450, family 7, subfamily a, polypeptide 1)
- Mocs2 (molybdenum cofactor synthesis 2)
- Nfkbia (nuclear factor of kappa light polypeptide gene enhancer in B cells inhibitor, alpha)
- Scd1 (stearoyl-Coenzyme A desaturase 1)
- Egfr (epidermal growth factor receptor)
- Pou3f2 (POU domain, class 3, transcription factor 2)
- Krt76 (keratin 76)
- Ebp (EBP cholestenol delta-isomerase)
- Lmna (lamin A)
- Fa2h (fatty acid 2-hydroxylase)
- Errfi1 (ERBB receptor feedback inhibitor 1)
- Hr (Hr, lysine demethylase and nuclear receptor corepressor)
